# Usp45

Organism: Mus musculus
Source: miEAA, NPInter mature

microRNAs (2):
mmu-miR-6240, mmu-miR-876-3p
